Coronary Artery Disease
Homo sapiens, Harmonizome dataset dbGAP Gene-Trait Associations

Thickening and loss of elasticity of the CORONARY ARTERIES, leading to progressive arterial insufficiency (CORONARY DISEASE).. Pathological processes of CORONARY ARTERIES that may derive from a congenital abnormality, atherosclerotic, or non-atherosclerotic cause.|Narrowing of the coronary arteries due to fatty deposits inside the arterial walls.|An imbalance between myocardial functional requirements and the capacity of the CORONARY VESSELS to supply sufficient blood flow. It is a form of MYOCARDIAL ISCHEMIA (insufficient blood supply to the heart muscle) caused by a decreased capacity of the coronary vessels. (Experimental Factor Ontology, EFO_0000378)

Set type: trait
Association: gene-trait associations curated from genetic association studies
Measurement: genetic association by data aggregation from genome-wide association and other genetic association studies

Genes (205):
ALDH2, CDKN2B-AS1, PHACTR1, PLPP3, ZC3HC1, ZPR1, LIPA, MRAS, TCF21, ADAMTS7, JCAD, LPA, HHIPL1, PSRC1, CELSR2, SMG6, SMARCA4, WDR12, CNNM2, COL4A1, COL4A2, MIA3, ANKS1A, UBE2Z, BCAP29,
SCN2A, COL14A1, CEP162, ASTN2, HNF1A, DOCK9, IL6R, FNDC1, MRAP2, CHRDL1, PECAM1, ASZ1, MCTP2, GSR, BTD, FRRS1L, SORBS2, DLC1, ST8SIA3, ARL3, SEZ6L, NUP50, OLFM4, ACSL3, ZNF264,
CDH13, MYO16, ST3GAL4, C10orf90, RBM47, SGCZ, FBN2, NNT, ASIC2, SH2B3, BHMT, SPTLC1, CAMTA1, FN1, INPP5D, EPHA6, FUT9, AKAP6, PPARD, RASGRP4, TFPI, CENPQ, ZNF783, BCAS4, DDX56,
PSMD14, ARSB, ABLIM2, PREP, LHFPL6, EPHB1, SLC39A8, IBTK, APOLTP, VGLL4, CEP128, MTHFD1L, DNAJC13, PLXDC2, CHDH, TRMT9B, FANK1, PHLDB2, GPR158, ALK, LINC01600, MTHFR, ANO3, DCHS1, ZC3H11D,
MRPL13, MTBP, CTNNA2, IL16, SACK1B, BACH2, KRT88P, RIMS1, LGR5, IL1RAP, PTN, SORCS2, PRKN, ZNF334, IL4R, PTPRG, GDNF, GOLGA3, C4orf33, ATP10D, MMUT, CNTN3, SHROOM3, TRIM9, ZBTB16,
RGS7, BARD1, PPP2R2C, DEF6, LY86, NRXN3, AURKC, FAM187B, C9orf72, DMGDH, KIAA0825, PLEKHG1, SVOP, MEGF11, ACOT11, LRRC74A, FYN, ACO1, CELF2, SH3RF3, LRRC20, PDGFRA, TOR1A, SMYD4, DLGAP1,
GAD2, BCAS1, MACROD2, CNRIP1, TRBV30, SRGAP3, CCDC60, ADISSP, STK35, ABI3BP, PCCA, ADGRV1, SUGCT, GPC5, DIRAS2, CORIN, DENND1B, UST, PRIM2, C5orf34, KIRREL1, RBFOX1, MYL11, ARHGAP42, MRTFA,
HDAC9, EBF1, ZNF813, TANC1, BCCIP, DHX32, PEBP4, CCDC68, ABCA4, LRMDA, TOR1B, THAP2, ZFC3H1, TMEM245, CARD10, FGD6, SLC9A9, HACD4, WDR49, SH2D4A, FHIT, PAPSS1, FNDC3B, TCTN3, KCNN3,
WWOX, DCAF5, TMEM233, MEOX2, FGFR1
